Organism: Homo sapiens
Source: Harmonizome dataset HMDB Metabolites of Enzymes
Set type: metabolite
Association: protein-metabolite associations by manual literature curation
Measurement: association by literature curation

Genes (34):
DGAT2, CETP, MGLL, LIPG, CPT2, PNLIPRP1, PNLIP, MOGAT2, PNPLA4, MTTP, APOC3, LIPF, P4HB, APOA5, LIPE, CPT1A, CPT1B, CES1, DGAT1, LIPC, LIPA, PLB1, PNPLA3, LPL, MOGAT3,
APOA4, CEL, SLC27A1, APOE, APOB, MOGAT1, CD36, PNLIPRP2, APOA1

Set: TG(18:1(9Z)/20:4(5Z,8Z,11Z,14Z)/20:3(5Z,8Z,11Z))
Link: http://www.hmdb.ca/metabolites/HMDB50083
